STAT3 (signal transducer and activator of transcription 3)
Homo sapiens, ChEA3 tissue library, retina

Content: genes co-expressed with the factor in samples of this tissue

Co-expressed genes (300):
IL13RA1, STAT1, ATP1A1, ALDH3A2, KDSR, PYGL, CMTM4, ZHX3, DIAPH2, SASH1, TFPI2, NTN1, TGFBR3, A4GALT, ARFGEF2, TC2N, CHP1, NFE2L2, IFNAR1, SLC39A14, KIAA1671, RIPK4, PPL, ATP6AP2, ME1,
MT1X, AMFR, SDC4, RELL1, ANKRD27, CCDC47, KIF16B, RIPK1, ITPR1, SOWAHC, GM2A, BCL6, HLA-E, CLU, KIF3B, SACK1B, MTM1, NOMO1, ZNFX1, PARN, EFCAB14, SYNM, CP, TENT5B, COQ10B,
DCAF6, SCPEP1, JAK1, TMEM245, HIVEP2, USP32, SERPINA3, IL6ST, ST6GALNAC6, CTSB, SAV1, CBX6, CEBPD, AK4, ITSN2, WLS, C6orf89, CDC14B, LONP2, FAM3C2P, BHLHE40, LAMP2, BCL3, SLC26A2, TMED10,
IFIH1, SQOR, MAP3K5, SBNO2, SLC4A11, TAP1, MBP, TOB1, ATMIN, ALKBH5, ENPP4, PDK3, FECH, PGM1, LGALS3, C3, C4B, NAMPT, ITM2B, OPTN, SLC5A3, LAMA3, AL109923.1, TMEM248, KLF9,
TMBIM1, GSN, RHOQ, FTH1, CD82, PADI2, NFE2L1, TTC7A, RAB29, CDC42BPG, CTSZ, LITAF, USP53, MYO1D, MBD2, TNFAIP1, HLCS, PRX, MAP3K6, KPNA6, NFATC1, ARHGEF16, TRIP10, NR3C1, GP1BA,
CPT1A, PACSIN2, FCGBP, NPC1, PALS1, TSPYL2, IFITM3, TFE3, USP9X, JAG1, CRK, NCOA3, RUNDC1, UBAP1, GRB7, ARFGAP3, PATJ, SUPT6H, TOR1AIP1, C4B_2, MERTK, BBX, DCDC2, TAPBP, TRAPPC10,
ATF6, SLC47A2, IL18R1, NBL1, HIPK3, HLA-B, GNS, SERINC3, GOLM2, PDLIM3, IL17RA, SLMAP, PID1, NFS1, STOM, P2RY2, DBNDD2, TYMP, ESRP1, CNDP2, FNDC3B, AC005336.4, SLC35E1, RPN2, OSM,
AATF, IL20RA, EPAS1, SIGLEC1, KLHL36, DNAJC3, DSP, MFN2, SHFL, S100B, MAN2B2, TACC1, LY75-CD302, CAV2, ELF3, CTDP1, SPINT2, AC013461.1, CLTCL1, HGD, CAST, MAPK1, RP11-559N14.6, TAX1BP1, AP3D1,
PMP22, FITM2, FGFR1, ITGAV, C1orf115, TLCD4, CLIP1, CHI3L1, KIAA0040, VAV3, WWP1, OSGIN2, C4A, ATRN, CRYAB, ANXA4, NOTCH2, CAMP, SETD7, CLTC, UBC, ITGA6, SELENOM, ELL, FBXO2,
ESYT2, SERPINB1, SNX21, WNT7B, SNAI3, ATXN1L, LYN, CIB1, B4GALT5, AC090094.1, RAB3IL1, ANG, ADIPOR2, ZBED2, UTRN, ILRUN, B3GNT2, CBLC, ARHGEF35, JUNB, TGFA, C1S, ZDHHC5, SH3BP1, GLG1,
CCPG1, ITCH, MKNK2, TSR2, GBP2, SDHB, VWA1, CRYBG1, AKAP10, HSPA2, A2M, RP11-903H12.5, APP, GALNT3, CEP104, TLE2, ICAM1, TSPYL1, CHRM1, PERP, MALL, PRR5-ARHGAP8, PDXDC1, IL1R1, KTN1,
AP1B1, CTSL, HNRNPUL2-BSCL2, EVPL, LNX2, RRAGD, DSC3, OS9, OSMR, GPX4, TESK2, ITPKC, RBM38, CFI, UPF1, GPKOW, S100A2, IFNGR2, GDE1, YTHDF1, CYBRD1, UPRT, RP11-641D5.1, ELF1, ABHD2
